GO term: mitotic checkpoint complex
Species: Saccharomyces cerevisiae S288C
Database: Gene Ontology annotations
Description: A multiprotein complex that functions as a mitotic checkpoint inhibitor of the anaphase-promoting complex/cyclosome (APC/C). In budding yeast this complex consists of Mad2p, Mad3p, Bub3p and Cdc20p, and in mammalian cells it consists of MAD2, BUBR1, BUB3, and CDC20.
Identifier: GO:0033597
Synonyms: MCC
Parent terms: is a nuclear protein-containing complex
Child terms with annotated genes: mitotic checkpoint complex, CDC20-MAD2 subcomplex (2)
Aspect: cellular component
Evidence codes: IDA direct assay; IEA electronic annotation; IMP mutant phenotype; IPI physical interaction

Genes annotated directly (4):
- CDC20 (ubiquitin-protein transferase activating protein CDC20): part of, IPI with MAD3 PMID:10704439; IPI with MAD2 PMID:10704439; IDA PMID:11726501; IPI PMID:11726501; 3 more
- BUB3 (Bub3p): part of, IPI with MAD3 PMID:10704439; IDA PMID:11726501; IPI PMID:11726501; IPI with CDC20 PMID:11726501; 2 more
- MAD2 (spindle checkpoint protein MAD2): part of, IPI with CDC20 PMID:10704439; IPI with MAD3 PMID:10704439; IDA PMID:11726501; IPI PMID:11726501; 3 more
- MAD3 (Mad3p): part of, IMP PMID:10704439; IPI with CDC20 PMID:10704439; IPI with MAD2 PMID:10704439; IPI with BUB3 PMID:10704439; 4 more
